Organism: Mus musculus
Source: CellMarker 2.0
Tissue: Brain
Condition: normal

Marker genes (13):
- Baiap2l2 (BAI1-associated protein 2-like 2): experiment (PMID 32490811)
- Emx1 (empty spiracles homeobox 1): experiment (PMID 32350740)
- Fhl2 (four and a half LIM domains 2): experiment (PMID 32490811)
- Itpka (inositol 1,4,5-trisphosphate 3-kinase A): experiment (PMID 32490811)
- Kcnv1 (potassium channel, subfamily V, member 1): experiment (PMID 32490811)
- Neurod1 (neurogenic differentiation 1): experiment (PMID 32350740)
- Neurod2 (neurogenic differentiation 2): experiment (PMID 32350740)
- Neurod6 (neurogenic differentiation 6): experiment (PMID 32490811)
- Nptx1 (neuronal pentraxin 1): experiment (PMID 32490811)
- Nrn1 (neuritin 1): experiment (PMID 32490811)
- Ptk2b (PTK2 protein tyrosine kinase 2 beta): experiment (PMID 32490811)
- Slc17a7 (solute carrier family 17 (sodium-dependent inorganic phosphate cotransporter), member 7): experiment (PMID 32490811)
- Sv2b (synaptic vesicle glycoprotein 2b): experiment (PMID 32490811)

Cell type: Pyramidal cell, Brain
Cell Ontology: CL:0002627
Papers: Integrative analysis of in vivo recording with single-cell RNA-seq data reveals molecular properties of light-sensitive neurons in mouse V1. Protein & cell 2020 (PMID 32350740) | Functional specification of CCK+ interneurons by alternative isoforms of Kv4.3 auxiliary subunits. eLife 2020 (PMID 32490811)
